Organism: Mus musculus
Source: Gene Ontology annotations
Aspect: biological process
Evidence codes: IMP mutant phenotype

Genes annotated directly (1):
- Cd83 (CD83 antigen): involved in, IMP PMID:36875129

Further genes annotated to more specific terms (5):
Ptprc, Cd40, Ptpn2, Cd300lf, Parp14

GO term: regulation of interleukin-4-mediated signaling pathway
Any process that modulates the frequency, rate or extent of interleukin-4-mediated signaling pathway.
Identifier: GO:1902214
Synonyms: regulation of IL-4-mediated signaling pathway; regulation of interleukin-4-mediated signalling pathway
Parent terms: is a regulation of cytokine-mediated signaling pathway
Regulates: regulates interleukin-4-mediated signaling pathway
Child terms with annotated genes: negative regulation of interleukin-4-mediated signaling pathway (2); positive regulation of interleukin-4-mediated signaling pathway (3)
